congenital fibrosis of the extraocular muscles 3A
Drosophila melanogaster, Alliance of Genome Resources disease annotations

A congenital fibrosis of the extraocular muscles that is characterized by a variable phenotype where individuals may not have bilateral involvement, may be able to raise the eyes above midline, or may not have blepharoptosis and that has material basis in heterozygous mutation in the TUBB3 gene on chromosome 16q24.

Identifier: DOID:0081017
Synonyms: CFEOM3A; congenital fibrosis of extraocular muscles 3A, with or without extraocular involvement; FEOM3 LOCUS
Parent terms: is a autosomal dominant disease; is a congenital fibrosis of the extraocular muscles; is a Hereditary Eye Diseases
Evidence codes: IEA electronic annotation

Associated genes (1):
- betaTub60D (beta-Tubulin at 60D): implicated via orthology, IEA based on TUBB3 (Hsa)
